Disease: Parkinson's disease 22
Species: Rattus norvegicus
Database: Alliance of Genome Resources disease annotations
Description: A late onset Parkinson's disease that has material basis in autosomal dominant inheritance of heterozygous mutation in the CHCHD2 gene, which encodes coiled-coil-helix-coiled-coil-helix domain containing protein 2, on chromosome 7p11.2.
Identifier: DOID:0080504
Synonyms: autosomal dominant Parkinson's disease 22; CHCHD2-RELATED CONDITION; PARK22; Parkinson disease 22, autosomal dominant
Parent terms: is a autosomal dominant disease; is a late onset Parkinson's disease
Evidence codes: IEA electronic annotation

Associated genes (3):
- Chchd10 (coiled-coil-helix-coiled-coil-helix domain containing 10): implicated via orthology, IEA based on Chchd2 (Dme)
- Chchd2 (coiled-coil-helix-coiled-coil-helix domain containing 2): implicated via orthology, IEA based on CHCHD2 (Hsa)
- Chchd2l3 (coiled-coil-helix-coiled-coil-helix domain containing protein 2-like 3): implicated via orthology, IEA based on CHCHD2 (Hsa), Chchd2 (Dme)
